Organism: Homo sapiens
Source: ChEA3 tissue library, all tissues
Content: genes co-expressed with the factor in samples of this tissue

Co-expressed genes (300):
RENBP, TP53I13, PRRT4, PPOX, GIGYF1, RERGL, NCOR1, AQP7P1, CCDC12, PCTP, RP11-2J18.1, ELOCP19, CHIC2, CNTROB, RP11-381O7.3, RP11-390G14.1, STAG3L3, AGGF1P8, PTTG3P, FCAR, NCBP2AS2, AGGF1P1, AC004893.10, RP11-460I13.6, GTF2IRD1P1,
ATP6V0B, BCL2A1, ZBED8, RP11-78H18.2, PCDHGA8, AZU1, OGG1, RP11-44F14.1, P2RX5-TAX1BP3, RP1-152L7.8, PNLIPP1, RP1-101G11.2, ZNF726, ZNF831, LMAN2L, ACSM6, RP11-58A17.2, AACSP1, LINC02898, AKR1C7P, UBE2HP1, ZNF233, CYP27C1, LILRA5, MDS2,
ZNF135, ZNF383, TRBJ1-6, MRI1, SCB-64M4.1, RPL7P18, RP11-169L17.3, MEFV, CTF1, TRIM73, FCF1P7, ANKRD54, RP11-9J18.1, DNPH1, ZNF500, RPL21P135, FCHO1, SUZ12P1, RP11-483G21.3, PATE4, PKD1L2, RP11-2I17.1, TRBV29-1, USHBP1, PRSS27,
PKMP3, HRH4, NPSR1, RPL21P1, GNL3LP1, H2AZ2, SEPTIN7P9, RP11-809N15.3, MKRN9P, FBXO48, C5AR2, FBXO27, FTLP6, BCL2L14, PAK2, PSMD7P1, COX4I1P2, DDX59, RP11-16E18.1, PLIN5, HNRNPA3P8, AL354828.2, EXO5, PRAMEF1, F2RL3,
C2orf92, OPRD1, IMMTP1, APBA3, RPL5P27, TSLIG3C, ZRSR2, KATNIP, HCAR1, ZNF74, HTR7P1, SPI1, TMPRSS11BNL, ZNF99, FANCD2OS, RP11-820K3.3, RASGRP4, RPL17P3, AF111168.1, MLKL, NUGGC, ZNF101, DDX50P1, LETMD1, AC008072.1,
RP11-366M4.17, AP005901.1, RP11-591L14.1, FHIP1B, DYNLT4, CLN3, OLA1P3, ZNFX1, STEEP1, KRABD4, TMEM105, LINC02210, LRRC36, RHBG, CIMIP5, GTF2IRD2, ZNF793, HOMER3, AL356289.1, RP11-646I6.3, MED18, RP11-307A17.2, PSTPIP1, ZNF665, ADGRD2,
TXNRD2, KAT5, RNASEH2C, RP11-153I24.5, GZMOP, MCPH1, EEF1DP1, RP11-334A14.2, CSTL1, RP11-440K22.1, GS1-124K5.2, AFG1L, IL12RB1, CAPN10, CA5A, NLRP12, CH17-64J14.4, ZNF774, CTB-54O9.9, EIF4BP7, BSND, AC005281.1, AARD, TSTD3P, EFCAB11,
TAS2R4, RP11-362F19.2, SLC12A9, RP11-269C4.1, ERCC3, FAAP24, DMRT3, RP11-804M7.1, PDE4C, TIMM23B, AC016712.1, QPCTL, ABCC13, ZNF556, AP4S1, CCDC27, RP11-250H24.2, RP11-624J6.2, LAT, RP11-496H15.2, AC019050.1, SKINT1L, PPIAP9, AC105339.1, TLR6,
HNRNPA1P12, CC2D1A, RP11-104D3.2, RPL35P8, RP11-566K19.12, FAM9C, MAP3K15, DCTN3, TANGO6, SEMA4F, FLT3LG, PDZD7, RP5-1000K24.2, ATP5PDP3, AC002056.3, PTCD1, AC074019.2, CERS5, NFKBID, CRACR2A, LILRA2, IKBKE, IL22, TBX6, OR7D2,
RP5-882O7.4, RPL29P19, MRPS17P1, RP3-412A9.15, PROSER3, TERB1, HSPA8P8, TAF1L, KLF2P4, TCF23, PHLDB3, TMEM78, SHE, DBIL5P2, RDH13, IQANK1, SLC19A4P, APOBEC3D, ATP8B3, STMND1, RPL7AP38, RP11-388B24.4, RP11-728C8.1, SH2D6, CIDECP1,
CYB5R5, AQP6, AC005517.3, ATF6B, SLC25A16, NOX5, IZUMO2, WNT9B, TRPV1, NPHS1, CABP4, ZNF773, CHFR, CSPG4P12, QTRT1, GJD4, RHOG, PPP5D1P, PRR19, PRR5-ARHGAP8, ADAM1B, NANS, MTND4P30, ZNF713, ZBTB25,
SWSAP1, RAC1P2, YWHAQP5, TLCD2, LSM2, CHRNA6, PDE6A, SCIMP, ICAM3, RPL29P30, RINL, PLEKHM1P1, SEC14L6, WAS, MANSC1, RP11-481A20.10, SIDT1, EEF1A1P34, FFAR2, TPGS1, MOB3A, CFAP97D1, CLN6, RP11-118D22.3, C2orf81

Transcription factor: ZNF341 (zinc finger protein 341)
